Peptidase family s81 (S81)
Drosophila melanogaster, FlyBase gene groups

Identifier: FBgg0001529
Child terms with annotated genes: S81 non-peptidase homologs (S81-NPH) (3); S81 serine isopeptidases (S81P) (2)

S81 non-peptidase homologs (S81-NPH) (3):
CG6429, CG6421, CG6426

S81 serine isopeptidases (S81P) (2):
CG6435, CG14823
